# ERG

Organism: Mus musculus
Source: Enrichr library JASPAR PWM Mouse 2025
Set type: genes with a predicted binding motif of a transcription factor near the promoter
Resource: https://jaspar.elixir.no/

Genes (2500):
Aadacl4, Aamdc, Aar2, Abcb1b, Abcc8, Abcd3, Abcd4, Abcg2, Abcg5, Abhd17a, Abi2, Abi3, Abo, Acad9, Acap1, Acap2, Acbd5, Acer3, Ackr3, Ackr4, Ackr5, Acly, Aco1, Acod1, Acot1,
Acot11, Acrv1, Acsl4, Acsm1, Actr1b, Actr8, Acvr1b, Acy1, Adam20, Adamts13, Adamts14, Adamts2, Adamts3, Adamts4, Adamts8, Adamtsl5, Adck2, Add2, Adgre1, Adgrf3, Adgrf4, Adgrg1, Adgrg3, Adgrg6, Adgrg7,
ADH1B, ADH6, Adh7, Adora2b, Adra1a, Adrm1, Aebp1, Afg3l2, Agap2, Agbl1, Agpat2, Agps, Agr3, Agtr1a, Agxt, Aim2, Ak1, Ak4, Akap14, Akap4, Akr1a1, Akr1b10, Aldh1a1, Aldh1a2, Aldh1a3,
Aldh1l1, Aldh3b1, Aldh3b2, Aldoc, Alg12, Alg8, Alkbh4, Alox5ap, Alx4, Alyref, Ambp, Amdhd2, Amigo1, Amn1, Ampd3, Ang, Angpt4, Angptl2, Ank3, Ankar, Ankhd1, Ankrd1, Ankrd22, Ankrd34a, Ankrd34b,
Ankrd37, Ano2, Ano5, Antxrl, Anxa1, ANXA8L1, Aoc1, Ap1m1, Ap1s1, Ap3s1, Apba2, Apbb1ip, Apex1, Aph1b, Aplnr, Apoa5, APOBEC3H, Apoc3, Apol7a, Aqp2, Aqp3, Aqp5, Areg, Arfgap2, Arfip1,
Arhgap1, Arhgap31, Arhgap33, Arhgap35, Arhgap44, Arhgdib, Arhgef1, Arhgef39, Arhgef6, Arhgef9, Arid3c, Arl6, Arl6ip6, Armc3, ARMCX5-GPRASP2, Armh2, Arpc1b, Arpp19, Asap1, Asap3, Asb10, Asb11, Asb16, Asb2, Asb5,
Asb9, Ascl4, Ascl5, Asdurf, Asic5, Asmt, Aspa, Aspscr1, Asxl2, Asz1, Atf4, Atf6b, Atg12, Atg3, Atg4a, Atp12a, Atp13a4, Atp1a4, Atp2b1, Atp5pf, Atp6v0e, Atp6v0e2, Atp6v1a, Atp7b, Rad54l,
Avpr2, B3galt6, B3gnt2, B3gnt4, B3gnt9, B4gat1, Bak1, Bbip1, Bbof1, Bbs5, Bcl2a1a, Bco1, Bdh1, Bdh2, Bet1l, Bglap, Bgn, Birc5, Blnk, Bloc1s3, Bltp3b, Blvra, Bmal1, Bmx, Bpi,
Bpifa1, Bpifb1, Bpnt1, Brcc3, Brinp3, Brip1, Btbd16, Btbd2, Btn1a1, Bub1b, Bysl, C1d, C1qc, C1qtnf1, C1qtnf2, C1qtnf3, C1qtnf5, C1qtnf7, C1ra, C1s1, C4a, C4bp, C5ar1, Ca1, Ca5a,
Cabp5, Cacfd1, Cacna1d, Cacna2d4, Cadps2, Calca, Calhm2, Calhm3, CALML5, Camkv, Cant1, Capsl, Capza1, Card14, Card6, Casd1, Casp6, Casp8, Cbll1, Cc2d2b, Ccar2, Ccdc106, Ccdc137, Ccdc142, Ccdc157,
Ccdc182, Ccdc192, Ccdc201, Ccdc22, Ccdc32, Ccdc38, Ccdc39, Ccdc51, Ccdc68, Ccdc69, Ccdc70, Ccdc77, Ccdc78, Ccdc81, Ccdc82, Ccdc89, Ccdc93, Cchcr1, Ccin, Ccl11, Ccl17, CCL21, CCL23, Ccl27a, Ccl8,
Ccm2, Ccnb2, Ccndbp1, Ccnjl, Ccr1, Ccr5, Ccr7, Ccr8, Cct6b, Cd180, Cd19, Cd200r1, Cd209a, Cd22, Cd244a, Cd274, Cd28, Cd2bp2, Cd300c, Cd300ld, Cd300lf, Cd3e, Cd40lg, Cd53, Cd59a,
Cd6, Cd79b, Cd96, Cdc42ep3, Cdc42ep5, Cdc5l, Cdca4, Cdh17, Cdh23, Cdk14, Cdk16, Cdk20, Cdk6, Cdkl1, Cdkl2, Ceacam16, Ceacam18, Cebpz, Cebpzos, Celf2, Celf5, Cend1, Cenpk, Cenpq, Cenpw,
Cep128, Cep164, Cep350, Cep89, Cers1, Cers6, Ces1g, CES2, CES3, Cfap157, Cfap161, Cfap20, Cfap300, Cfap57, Cfap91, Cfap92, Cftr, Ch25h, Champ1, Chchd2, Chchd4, Chchd5, Cherp, Chga, Chgb,
Chi3l1, Chia1, Chmp1b, Chrm1, Chrm4, Chrna2, Chrna4, Chrna9, Chrnb1, Chrnb3, Chst1, Chsy3, Ciao1, Cib4, Cibar2, Cimap1c, Cimap2, Cimap3, Cimip1, Cimip2a, Cimip4, Cimip6, Cish, Cited4, CKMT1B,
Cks1b, Clasp1, Clca2, CLCA4, Clcn7, Clcnka, Cldn1, Cldn25, CLDN34, Cldn7, Clec10a, Clec2d, CLEC4C, Clec4e, Clec4g, Clec5a, Clip3, Cln3, Cln8, Clrn3, Clstn3, Clta, Clvs2, Cmc4, CMTM2,
Cmtm6, Cnga4, Cnksr2, Cnn2, Cnot11, Cnot6l, Cnot8, Cnpy4, Cntfr, Cntln, Cntn2, Cntnap2, Cntrl, Coa5, Cobll1, Cog1, Cog7, Col5a2, Col6a1, Colec11, Colq, Commd7, Copa, Cops3, Coq10a,
Corin, Coro2b, CORO7-PAM16, Cort, Cox14, Cox18, Cox5b, Cox6a1, Cox7b2, Cpa4, Cpa6, Cplane2, Cpne1, Cpne8, Cpped1, Cpt1a, Cpt2, Creb1, Creb3l2, Creb3l3, Creb3l4, Creg1, Crhr1, Crhr2, Crip2,
Cript, Crisp3, Crot, Crppa, Crx, Cryga, Cs, Csf2, Csf3r, Csnk1g1, Cspg4, Cst3, Csta1, Cstb, Cstf2t, Ctbs, Ctnna2, Ctnnd2, Ctso, Cttnbp2nl, Ctu1, Cuedc1, Cul1, Cul4b, Cul7,
Cul9, Cwc15, Cwc22, Cxadr, Cxcl10, Cxcl17, Cxcl3, Cxcr2, Cxcr3, Cyb561d2, Cyb5d1, Cybc1, CYP21A2, Cyp27b1, CYP2A7, CYP2J2, CYP3A5, Cyp46a1, CYP4F12, CYP4F2, CYP4F8, Cyp4x1, Cyrib, D2hgdh, Dand5,
Dapk2, Dapp1, Dbh, Dcaf13, DCAF8L1, Dcdc2c, Dcn, Dcst1, Dcst2, Dctn5, Dcun1d1, Ddrgk1, Ddx18, Ddx23, Ddx50, Ddx55, Ddx56, Defa6, DEFB107A, DEFB110, DEFB116, DEFB118, DEFB124, DEFB130B, Defb36,
DEFB4B, Degs1, Dennd1c, Dennd6b, Derl1, Derl2, Deup1, Dgat2l6, Dhdds, Dhfr, DHRS4L2, Hrh2, Dhx38, Dhx8, Diablo, Diaph1, Dido1, Dio2, Disp1, Dlc1, Dlec1, Dlg5, Dlk2, Dll3, Dlx6,
Dmgdh, Dmtf1, Dnaaf11, Dnah11, Dnah17, Dnajb1, Dnajc13, Dnajc14, Dnali1, Dnase1, Dnase2a, Dnase2b, Dnlz, Dnmt3a, Dnmt3b, Dolpp1, Dpep2, Dpm1, Dpp6, Dpp7, Dpp8, Dppa2, Dpys, Drp2, Dpysl4,
Dqx1, Drc11, Drc11l, Drc7, Drd3, Dscam, Dscc1, Dsg1a, Dspp, Dtx3, Dusp10, Dusp11, Dusp12, Dusp18, Dusp21, Dusp28, Dydc2, DYNLT1, DYNLT2, Dynlt2b, E2f4, E2f7, Ear3, Ebf4, Ebna1bp2,
Eci2, Ecsit, Ect2, Ect2l, Eda2r, Edc4, Edem1, Eea1, Efcab6, Efcab7, Efhc1, Egfl7, Egflam, Egln2, Ehhadh, Lbp, Eid3, Eif1ax, Eif2ak2, Eif2b5, Eif3d, Eif3g, Eif3h, Eif4a3, Eif4g2, Eif5,
Eif5a2, Eipr1, Elapor2, Elf5, Elk4, Elmo1, Eloc, Elovl1, Emb, Emilin1, Eml1, Eno1, Eno2, Enox2, Enpp3, Enpp5, Enthd1, Entpd1, Eny2, Ep400, Epas1, Epha1, Epha10, Epha2, Ephx1,
Eppin, Epx, Ercc1, Erg, Erh, Erich1, Erlin2, Ermard, Errfi1, ERVFRD-1, Esm1, Esr1, Esr2, Etaa1, Etf1, Etfbkmt, Etv1, Etv3l, Exoc3l, Exoc3l2, Exoc5, Exoc6, Extl1, F2rl3, F3,
Fa2h, Faap100, Fadd, Faim, Fam110a, Fam151b, Fam171a1, Fam234a, FAM236B, Fam237b, Fam32a, Fam50b, FAM9B, Fancc, Fasl, Fat2, Fbf1, Fbrs, Fbxl14, Fbxl17, Fbxl5, Fbxo22, Fbxw10, Fbxw20, Fbxw5,
FCGR1A, Fcrlb, Fech, Fem1c, Ferd3l, Fermt3, Fezf2, Ffar1, Fgd2, Fgf11, Fgf13, Fgf18, Fgfr4, Fgg, Fggy, Fgl1, Fhip1a, Fhip2b, Fhit, Filip1, Fkbp1b, Flad1, Flii, Flywch2, Fndc7,
Fndc9, Folh1, Foxa1, Foxh1, Foxk1, Foxo4, Foxred1, Fpr2, Frmd4a, Frrs1, Frs2, Fryl, Frzb, Fsbp, Fsip2, Fundc2, Furin, Fut7, Fxyd2, Fyn, Fzd6, Fzd9, Gabpb2, Gabra6, Gal3st3,
Galc, Gale, Galnt10, Galnt12, Galnt2, Galnt6, Galp, Gap43, Gar1, Garin1b, Garin4, Gas2l2, Gast, Gbgt1, Gbp4, Gbp5, Gbp6, Gcm2, Gcnt3, Gdap1, Gdf5, Gdpd2, Gdpd4, Gdpd5, Gfm1,
Gfus, Gfy, Ggt6, Ghr, Gid4, Gimap5, Gimap6, Gimap7, Gin1, Gipr, Gja1, Gjc2, Gjd3, Gkap1, Gkn1, Glb1l3, Glod5, Glp2r, Glra2, Glyat, Gng11, Gngt1, Gnpda1, Gnrhr, Golt1a,
Gopc, Gp1bb, Gpa33, Gpank1, Gpatch2l, Gphb5, Gpnmb, Gpr135, Gpr137b, Gpr141, Gpr143, Gpr146, Gpr149, Gpr15lg, Gpr174, Gpr183, Gpr20, Gpr26, Gpr31, Gpr55, Gpr62, Gpr65, Gpr68, Gpr83, Gpsm1,
GRAPL, Grb14, Grik5, Grin2b, Grip2, Grk2, Grxcr2, Gsdma, Gsdmc, Gsg1l2, Gstm1, Gtf2f2, GTF2IRD2B, Gulp1, Gyg1, Gzmb, Gzmm, H2ab2, H2al3, H2bc13, H4C15, Hacd4, Haus4, Haus7, Haus8,
Havcr1, HBA2, Hc, Hcar1, HCAR3, Hdhd2, Hdlbp, Heca, Helq, Hepacam2, Hephl1, Hesx1, Heyl, Hhla1, Hid1, Hilpda, Hinfp, Hip1r, HLA-DMB, HLA-DQB2, Hmbox1, Hmga1, Hmgn5, Hmox1, Hnrnpf,
Hnrnpl, Hnrnpul2, Hoga1, Hook3, Hpd, Hps6, Hpse, Hrc, Hrnr, Hs3st3b1, Hs3st6, Hsd11b2, Hsd3b1, Hspa4, Hspa4l, Hspb2, Htr1a, Htr1f, Htr4, Htr6, Hyal2, Hykk, Iba57, Ibsp, Icam2,
Idi1, Ids, Ifi211, Ifih1, Ifit1bl2, Ifit2, Ifit3, Ifna7, Ifnk, Ifnl2, Ift70b, Igf2, Igsf6, Igsf9b, Il10ra, Il11ra1, Il12b, Il12rb2, Il17ra, Il17rc, Il18bp, Il18rap, Il1rl1, Il1rn, Il21r,
Il22, Il23r, Il36rn, Il5, Inca1, Incenp, Ing5, Inhba, Inhbc, Inpp4a, Inpp5k, Ints1, Ints4, Ints9, Invs, Ip6k3, Ipo8, Iqgap3, Irag1, Irag2, Irak1, Irak4, Irf2, Irf3, Irf4,
Irf5, Irgm1, Irx2, Irx4, Iscu, Isx, Itga1, Itga2, Itga2b, Itgad, Itgal, Itgb2, Itgb3, Itgb7, Itgbl1, Itih2, Itih3, Itih5, Itpka, Ivns1abp, Jkamp, Jph3, Jph4, Jpt2, Jsrp1,
Kansl2, Kat5, Kat6b, Kat7, Kbtbd11, Kbtbd4, Kcnab1, Kcnc2, Kcnc4, Kcnd1, Kcng4, Kcnh5, Kcnh8, Kcnip2, Kcnj15, Kcnj9, Kcnk1, Kcnk2, Kcnk6, Kcnmb3, Kctd11, Kctd12, Kctd4, Kctd8, Kdelr2,
Kdelr3, Kdm4d, KHDC1L, Kidins220, Kif1c, Kif20b, Kif3b, KIF4A, Kif5a, Kifc1, Kirrel1, Kiss1, Kiss1r, Klf15, Klf7, Klhl1, Klhl14, Klhl18, Klhl20, Klhl25, Klhl32, Klk1, Klk10, Klk15, Klk5,
Klkb1, Klrb1, Klrc1, Kmt5b, Kndc1, Kplce, Kpna2, KRABD1, Krcc1, Krit1, Krt17, Krt19, Krt33a, Krt40, Krt5, Krt8, Krt84, Krt9, KRTAP10-11, Krtap11-1, KRTAP13-3, Krtap16-1, Krtap29-1, Krtap3-3, Krtap4-1,
KRTAP4-12, KRTAP4-3, KRTAP4-5, KRTAP5-11, Krtap5-2, Krtap8-1, Lama1, Lama4, Lamtor5, Larp4b, Lars1, Lcmt1, Lcmt2, Lcn2, Lct, Ldaf1, Ldb2, Ldha, Ldlr, Ldlrad2, Lect2, Lefty1, Lemd1, Lemd2, Leprot,
Leprotl1, Letm1, Lgals12, Lgals3, Lgals3bp, Lgalsl, Lgsn, Lhfpl2, Lhfpl3, Lhfpl5, Lhfpl6, Lhfpl7, LILRB5, Lima1, Limch1, Lime1, Limk2, Lin7a, Lin7b, Lipg, Lmbr1, Lmbrd2, Lmna, Lmo2, Lmtk2,
Lnx1, LOC107987479, LOC112694756, Lonp2, Lox, Loxl4, Lpar5, Lpcat1, Lpin2, Lpp, Lrat, Lratd2, Lrg1, Lrig1, Lrit3, Lrrc26, LRRC37A2, Lrrc3c, Lrrc49, Lrrc59, Lrrc66, Lrrc75b, Lrwd1, Lsg1, Lsp1,
Lta, Ltb, Ltbr, Ltf, Lurap1, Lxn, Ly6g6f, Ly6l, LY6S, Ly9, Lyg1, Lyrm9, Lzic, Lzts2, Mab21l4, Mad2l1bp, Madd, Magea10, Mageb2, Mageb5, Mageb6-ps, Man1c1, Man2b2, Map2k2, Map2k5,
Map3k11, Map3k2, Map3k6, Map3k7, Map4k2, Map4k5, Mapda, Mapk14, Marchf1, Mark3, Mark4, Marveld1, Mbd3l1, Mbd5, Mbd6, Mbnl1, Mcat, Mcemp1, Mcfd2, Mchr1, Mcl1, Mcm3, Mcm7, Mdga2, Mdh2,
Med12, Med14, Med4, Med8, Mef2d, Megf8, Mei4, Metap1, Metap1d, METTL2B, Mfap1a, Mfng, Mgarp, Mgst1, MICOS10-NBL1, Midn, Mims1, Mindy4, Minpp1, Mis18a, MIURF, Mkln1, Mmab, Mmachc, Mmp12,
Mmp13, Mob1a, Mocos, Mocs2, Mocs3, Mog, Mogat2, Morn5, Mospd1, Mospd2, Mpeg1, Mpl, Mplkip, Mpnd, Mpp3, Mppe1, Mpv17l2, Mpz, Mrgpre, Mrgprg, Mrgprx1, Mri1, Mrln, Mro, Mrpl13,
Mrpl23, Mrpl30, Mrpl37, Mrps11, Mrps17, Mrps18a, Mrps18c, Mrps26, Mrps31, Mrps34, Mrps9, MS4A6A, Ms4a7, Msantd5, Msi1, Msmb, Msn, Msra, Msrb2, Mt4, Mtcl3, Mtfmt, Mthfd2, Mthfd2l, Musk,
Myadml2, Mybbp1a, Mybpc2, Mycbp2, Mycl, Myef2, Myh6, Myh9, Mylip, Mymx, Myo18b, Myo1b, Myo1f, Myo3b, Myod1, Myom3, Myot, Myoz1, Myrf, Mzb1, Naa38, Naa50, Naa80, Nadk2, Naga,
Nagpa, Nanos2, Nanos3, Nap1l4, Napsa, Nat14, Nat8, Ncbp3, Ncf4, Nckap1l, Nckap5, Ncoa4, Ncstn, Ndel1, Ndfip1, Ndrg4, Ndst2, Ndufa13, Ndufa2, Ndufa8, Ndufa9, Ndufab1, Ndufaf7, Ndufb11, Ndufs3,
Ndufs5, Necab3, Nedd9, Neil2, Neurl3, Neurog1, Nfkb2, Nfs1, Ngdn, Ngrn, Nhlh2, Niban3, Nim1k, Nin, Nipsnap3a, Nit2, Nkapd1, Nkx2-9, Nkx6-3, Nlrc4, Nlrp10, Nlrp14, Nlrp1a, Nlrp3, Nlrp4e,
Nlrp5, Nme1, Nmnat1, Nmnat2, Nmnat3, Nmrk2, Nmur2, Nol6, Nol9, Nom1, Nop14, Nop53, Nop56, Nostrin, Noto, Noxa1, Npbwr1, Npdc1, Npffr1, Npr2, Nprl2, Nprl3, Npy2r, Nr0b1, Nr2c2ap,
Nr2f2, Nrep, Nrsn2, Nrxn1, Nsg2, Nsmce4a, Nsun2, Nsun6, Nsun7, Nt5dc3, Nts, Nudt21, Nudt22, Nuf2, Nup160, Nup50, Nup98, NUTM2F, Nwd2, Nxf2, Nxnl1, Nxpe3, Nxt2, Oas1b, Oas3,
Obp2b, Ocm, Ocstamp, Odad2, Ogfod1, Ogfr, Ogt, Olfm4, Olfml3, Oosp2, Optc, Or10a2, Or10a3, Or10ad1, OR10AG1, Or10g3, Or10g9, OR10H2, Or10q1, Or11h4, Or11h7, Or13a1, OR13F1, OR14A2, OR14C36,
OR1I1, Or1n2, OR2A1, Or2a14, Or2a25, Or2ag2, OR2AJ1, Or2h1, OR2T5, Or2v2, Or3a1, OR4A16, Or4b1, Or4c12, Or4c15, OR4C16, OR4C45, OR4C46, OR4C6, Or4f17, OR4F29, Or4k15, OR4X1, OR4X2, Or51b6,
Or51g2, Or51i1, Or51q1, OR51V1, Or52e2, Or52h1, Or52n2, Or52r1, Or56a3, Or56a4, Or56b1, Or5a1, Or5al1, Or5an1, Or5b3, Or5c1, Or5d14, Or5d18, OR5F1, OR5H15, OR5K2, Or5k3, OR5K4, OR5L1, OR5M1,
Or5m3, OR5P2, OR5T2, Or5v1, Or6b3, Or6c1, Or6c2, Or6c6, OR7A17, OR7D4, OR7E24, OR7G2, OR7G3, Or8a1, Or8d1, OR8G5, OR8H3, Or8k3, OR8K5, Or9i1, Orc6, Orm2, Ormdl1, Ormdl2, Osgep,
Osmr, Ostn, Otud1, Ovca2, Ovol3, Oxct2a, Oxld1, P2rx2, P2rx5, P2ry6, P3h3, P4ha2, Pabpc1l2b, Pabpc6, Pacrgl, Padi3, Pak1ip1, Palb2, Palm, Pam16, Panx2, Papln, Pappa2, Paqr5, Pard3,
Parg, Pate1, Pate3, Pax2, Pax4, Pbld1, Pbx4, Pcare, Pcbd1, Pcdh10, Pcdh12, Pcdha1, Pcdha3, Pcdhb2, Pcdhb4, Pcdhb5, Pcdhb7, Pcdhga5, Pcdhgc5, Pcnx2, Pcnx3, Pcolce, Pdcd4, Pdcl, Pde10a,
Pde6b, Pde6c, Pde6h, Pde8a, Pde8b, Pde9a, Pdgfd, Pdlim2, Pdp2, Pdpk1, Pdzd8, Pdzk1ip1, Pebp4, Pelp1, Pemt, Penk, Pet100, Pex26, Pex39, Pfkfb1, Pfkl, Pgam2, PGAM4, Pgap1, Pgap2,
Pgbd5, Pigf, Pggt1b, Pgk2, Pglyrp2, Phactr1, Phactr2, Pheta1, Pheta2, Phf11, Phf21b, Phkg1, Phlda1, Phlpp2, Phospho1, Phox2b, Phrf1, Pi16, Pi4ka, Pibf1, Pigg, Pigh, Pigm, Pigr, Pigu,
Pih1d2, Pik3cg, Pik3r1, Pik3r5, Pik3r6, Pikfyve, Pimreg, Pip4k2c, Pkd2l1, Pklr, Pkn1, Pkn2, Pkp2, Pla2g12b, Pla2g1b, Pla2g2c, Pla2g2e, Pla2g4b, Pla2g4d, Pla2g6, Plau, Plekho2, Plekhs1, Plg, Plgrkt,
Plin4, Plk3, Plp1, Plp2, Plpbp, Plppr2, Plscr1, Plvap, Plxdc1, Plxna2, Pmfbp1, Pml, Pms1, Pms2, Pnkd, PNMA6F, Pnpla3, Pnpla5, Pof1b, Pofut4, Pola2, Pold4, Pole2, Pole3, Pole4,
Polh, Polm, Polr1b, Polr1h, Polr2g, Rbp7, Polr2h, Polr2k, Polrmt, Pomgnt1, Pot1a, POTEF, Potefam1, Pou4f3, Pou5f2, Pp2d1, Ppa2, PPAN-P2RY11, Ppcs, Ppfia2, Ppfibp2, Ppm1e, Ppm1m, Ppp1r12a, Ppp1r12c, Ppp1r14a,
Ppp1r14d, Ppp1r15b, PPP1R2B, Ppp1r37, Ppp1r9b, Ppp2r2a, Ppp2r2c, Ppp3ca, Ppp4r3b, Ppp6r1, Pprc1, Ppy, PRAMEF7, Prdm15, Prdx5, Preb, Prelid3b, Prelp, Primpol, Prkcsh, Prkd1, Prkd2, Prl, Proc, Prom2,
Prpf40a, Prpsap2, PRR23B, Prr33, Prr5, Prrg1, Prss16, Prss2, Prss22, Prss33, Prss35, Prss38, Prss56, Prss57, Prss58, Psen1, Psen2, Psenen, Psma1, Psma5, Psmb4, Psmc3ip, Psmf1, Ptbp3, Ptger1,
Ptges3l, Pgf, Ptgir, Ptgis, Ptgr3, Ptpmt1, Ptpn1, Ptpn23, Ptpn6, Ptpn7, Ptprb, Ptprcap, Ptprt, Ptrh2, Pudp, Pum2, Purb, Pvrig, Pwp1, Pwp2, PWWP4, Pxmp2, Qpct, Qrfp, R3hcc1l,
Rab11a, Rab27b, Rab29, Rab39a, Rab5c, Rabgap1, Rabggta, Rac2, Rad51d, RAET1G, Ralb, Ralgapa2, Ramac, Ramp2, Ramp3, Ran, Ranbp3, Rap1gds1, Rapgef4, Rapgef5, Rasgrp3, Rassf3, Rbbp8nl, Rbck1, Rbm10,
Rbm3, Rbm43, Rbms2, Rbmxl1, RBMY1D, Rbp1, Rc3h1, Rcan1, Rcan2, Rccd1, Rcor2, Rd3, Rdh13, Rdh16, Redic1, REG1B, Reg4, Rep15, Rerg, Retn, Retnlb, Retreg1, Rfesd, Rfx6, Rfx7,
Rgs1, Rgs18, Rhbdf1, Rhod, Ribc1, Riiad1, Rin1, Rin3, Riok2, Riok3, Ripk2, Ripor1, Rnase1, Rnase12, Rnase4, Rnaseh1, Rnaseh2b, Rnaseh2c, Rnd3, Rnf14, Rnf141, Zfp36, Rnf150, Rnf167, Rnf180, Rnf185,
Rnf19a, Rnf26, Rnf31, Rnf32, Rnf39, Rnf40, Rnf43, Rnmt, Rnpep, Ro60, Romo1, Rora, Rpap1, Rpl14, Rpl22l1, Rpl27a, Rpl34, Rpl36a, Rpl37, Rpl6, Rplp2, Rps13, Rps6ka1, Rps6ka2, Rps6ka3,
Rps9, Rrs1, Rsbn1l, Rskr, Rspo4, Rtf2, Rtkn, Rtl3, Rtl5, Rtl8c, Rtn4rl1, Rtp4, Rufy4, Rundc1, Rundc3a, Rwdd2b, S100a11, S100a9, S100b, Saal1, Sack1b, Sack1e, Samd11, Samd12, Samd13,
Sart3, Saxo1, Saysd1, Sbds, Sbsn, Sc5d, Scaf1, Scaf4, Scai, Scamp2, Scg5, SCGB1D1, SCGB2A1, Scgb3a1, Scin, Sco2, Scyl1, Scyl3, Sde2, Sdf4, Sec22c, Sec23a, Sec24b, Sec24c, Sectm1b,
Selenbp1, Selenop, Sell, Sema4a, Sema6d, Septin10, Septin2, Septin3, Serinc2, SERPINA1, Serpina1f, SERPINA3, Serpina9, SERPINB1, Serpinb10, Serpinb12, SERPINB3, Serpinb6a, Serpinb9, Serpinf1, Serpinh1, Sertad1, Setd1b, Setd4, Sf3a1,
Sft2d1, Sgk3, Sgpp2, Sgsh, Sh2b2, Sh2d1a, Sh2d3c, Sh3bp2, Sh3bp5l, Sh3d19, Sh3gl2, Sh3gl3, Sharpin, Shoc2, Shq1, Shroom1, Siae, SIAH1, Siglec1, Sike1, Sirpb1a, Sirt2, Sirt6, Six3, Skap2,
Slamf1, Slamf6, Slamf9, Slc10a2, Slc12a4, Slc12a8, Slc13a2, Slc13a4, Slc15a2, Slc15a3, Slc16a3, Slc16a7, Slc17a3, Slc17a9, Slc22a13, Slc22a15, Slc22a3, Slc22a4, Slc22a5, SLC22A9, Slc23a3, Slc25a11, Slc25a26, Slc25a29, Slc25a37,
Slc25a42, Slc25a45, Slc25a47, Slc26a11, Slc26a5, Slc27a1, Slc28a1, Slc28a2, Slc30a8, Slc31a1, Slc33a2, Slc35a5, Slc35b2, Slc35b3, Slc35d3, SLC35E2B, Slc35f5, Slc35g2, Slc35h1, Slc36a3, Slc37a4, Slc38a1, Slc39a2, Slc39a8, Slc41a1,
Slc44a3, Slc44a4, Slc48a1, Slc4a2, Slc4a4, Slc50a1, Slc51a, Slc5a10, Slc5a9, SLC60A2, Slc61a1, Slc67a1, Slc68a1, Slc6a1, Slc6a16, Slc6a18, Slc6a20b, Slc71a2, Slc7a7, Slc7a9, Slc9b2, SLC9C2, SLCO1A2, SLCO6A1, SLFN11,
SLFN12L, Slit3, Slitrk3, Slpi, SLX1A, Smap1, Smarcd3, Smc1a, Smchd1, Smco2, Smdt1, Smg1, Smim1, Smim29, Smim30, Smim34, Smim40, Smim44, Smlr1, Smndc1, Smox, Smpd1, Snai1, Snca, Snn,
Snupn, Snx20, Snx7, Soat2, Socs4, Socs5, Sod3, Sorbs3, Sorl1, Sowahc, Sox10, Sox15, Sp8, Spaar, Spaca3, Spag4, Spam1, Sparcl1, Spata2, Spata22, Spata25, SPATA31F1, Spata31g1, Spats2, Spcs2,
Spcs3, SPDYE21, Specc1l, Spef2, Speg, Sphk2, Spib, Spice1, SPIN2B, Spink1, Spink2, Spint1, Spmip2, Spns1, Spop, Spopl, Sppl2a, Sprr4, Sptan1, Sptlc2, Sqor, Srgap2, Srms, Srp54a, Srp72,
Srrm3, Ssc4d, Ssmem1, Ssu72, SSX4B, St14, St18, St6galnac3, St8sia3, Stag2, Stam2, Stap2, Stard3, Stard8, Stat3, Stau1, Stbd1, Stk24, Stk32b, Stk38, Stk4, Stmn3, Stoml3, STON1-GTF2A1L, Stox1,
Stpg2, Stt3b, Stx11, Stx6, Styxl1, Sucla2, SULT1A4, Sult1b1, SULT1C3, Sult2a1, Sumo2, SUPT20HL2, Supt4a, Surf6, Susd1, Svep1, Svs3a, Sycp2, Sycp3, Syde1, Syk, Syn1, Syngap1, Synj1, Synj2bp,
Synrg, Sytl3, Sytl5, Szt2, Taar2, TAAR8, Tac4, Tacc3, Taco1, Tacr1, Tacr3, Taf1a, Taf1b, Taf1c, Taf2, Taf6, Taf8, Tafa5, Tank, Tas1r1, TAS2R10, TAS2R14, Tas2r142-ps5, TAS2R16, TAS2R3,
TAS2R40, Tax1bp1, Tbata, Tbc1d2, Tbc1d23, Tbc1d2b, Tbca, Tbce, Tbrg1, Tcap, Tceal6, Tcf19, TCL1B, TCP10L, Tctn3, Tdg, Tdrd7, Tecr, Teddm1a, Tefm, Tek, Telo2, Tenm1, Terf1, Tes,
Tesc, Tex19.1, Tex261, Tfeb, Tff2, Tff3, Tfr2, Tgfb3, Tgm3, Tgm5, Thbd, Thoc5, Thop1, Thrap3, Thsd1, Thsd4, Thtpa, Thumpd3, Tial1, Ticam1, Tie1, Timeless, TIMM23B, Timm50, Timm8a1,
Timp1, Timp4, Tinagl1, Tincr, Tinf2, Tirap, Tkt, Tlcd5, Tlr3, Tlr8, Tlr9, Tma7, Tmc6, Tmc8, Tmco4, Tmco6, Tmed10, Tmed7, Tmem102, Tmem106a, Tmem127, Tmem129, Tmem138, Tmem139, Tmem150b,
Tmem154, Tmem164, Tmem176b, Tmem179, Tmem179b, Tmem209, Tmem221, Tmem223, Tmem230, Tmem259, Tmem43, Tmem45a, Tmem59, Tmigd1, Tmigd3, Tmprss4, Tmsb10, Tmt1a, Tmt1b, Tmx1, Tnfaip8l2, TNFRSF10D, Tnfrsf13b, Tnfrsf14, Tnfrsf18,
Tnfrsf4, Tnfsf12, Tnfsf9, Tnni3, Tnrc6c, Tns2, Togaram1, Tom1, Tomm40l, Tomm7, Tonsl, Top1mt, Top3b, Tor1b, Tor4a, Tpcn2, TPD52L3, Tpgs1, Tpra1, Tpsb2, Tpte, Trabd, Traf3ip3, Traf4, Traip,
Tram1, Trappc12, Trappc3l, Trappc6a, Trappc9, Trem1, Treml2, Trex1, Trib1, Trim26, Trim31, Trim38, Trim42, Trim43b, Trim47, Trim5, Trim54, TRIM6-TRIM34, Trim7, Trim9, Trip4, Trmt10b, Trmt13, Trmt6, Trmu,
Trnt1, Troap, Trp53rkb, Trpm3, Trpm5, Trpt1, Trpv2, Trrap, Tsc22d4, Tsga13, Tshr, Tshz1, Tshz2, Tsnax, Tspan31, Tspan32, Tspo, Tspyl1, Tssk6, Ttc17, Ttc34, Ttc39c, Ttc7, Ttc9, Tti2,
Ttll13, Ttll9, Ttyh1, TUBA3C, Tubb4a, Tubgcp4, Tunar, Tusc2, Tut7, Txn2, Txndc5, Txnl4b, Tyro3, U2af1l4, Uba7, Ubap2l, Ube2f, Ube2z, Ube4b, Ubl4a, Ublcp1, Ubxn1, Uchl5, Ugt1a7c, Uhmk1,
Ulk4, Umad1, Unc13d, Unc45a, Unc45b, Unc50, Unc5cl, Upk1b, Uprt, Uqcc4, Uqcrfs1, Urad, Urm1, Uroc1, Urod, Usf1, Ushbp1, Usp19, Usp48, Usp7, UTP14C, Uxt, Vash1, Vdac2, VN1R4,
VN1R5, Vopp1, Vpreb1a, Vps25, Vps26c, Vps33a, Vps50, Vsig10l, Vsig2, Vstm2b, Vti1a, Vwa5a, Vwa5b1, Wac, Was, Washc4, Wbp1l, Wdhd1, Wdr20, Wdr43, Wdr46, Wdr5b, Wdr64, Wdr70, Wdr75,
Wdr83os, Wdr89, Wfdc13, Wfdc2, Wfikkn1, Wnt3, Wnt8a, Wsb2, Xkr6, Xkr7, Xkrx, Xpo5, Xpo6, Rad51, Xrn2, Xxylt1, Yjefn3, Ypel2, Ythdc1, Ythdf2, Ywhag, Ywhaz, Zan, Zbtb26, Zbtb6,
Zc2hc1b, Zc3h10, Zc3h12a, Zc3h18, Zc3h3, Zcchc13, Zcchc2, Zdhhc12, Zdhhc15, Zdhhc18, Zdhhc5, Zdhhc9, Zeb2, Zfp1, Zfp148, Zfp260, Zfp36l2, Zfp407, Zfp41, Zfp422, Zfp46, Zfp474, Zfp488, Zfp512, Zfp523,
Zfp57, Zfp574, Zfp655, Zfp668, Zfp691, Zfp697, Zfp706, Zfp775, Zfp830, Zfp865, Zfp92, Zfpm1, Zfyve1, Zgpat, Zkscan17, Zkscan4, Zkscan6, Zmiz1, Zmynd12, ZNF121, ZNF205, ZNF213, ZNF233, ZNF274, ZNF34,
ZNF395, ZNF420, ZNF429, ZNF469, ZNF475, ZNF570, ZNF648, ZNF724, ZNF747, ZNF77, ZNF780A, Znf83, ZNF845, ZNF853, ZNF892, Znrd2, Zpr1, Zscan18, Zscan29, Zswim6, Zw10, Zyg11b
